GAD Gene-Disease Associations
Organism: Homo sapiens
Source: Harmonizome
Gene-disease associations curated from genetic association studies

TGFB1 (liver cirrhosis; liver neoplasms; disease cluster belonging to disease group cancer (Genetic Association Database))
ACE, AGT (adult respiratory distress syndrome; chromosome deletion; respiratory distress syndrome, adult; disease cluster belonging to disease group unknown (Genetic Association Database))
NOS2 (increased nitric oxide production and protection from malaria; disease cluster belonging to disease group other (Genetic Association Database))
ATM (radiation-induced ocular telangiectasia; disease cluster belonging to disease group other (Genetic Association Database))
HMOX1 (glomerulonephritis, iga; kidney failure, chronic; polycystic kidney diseases; disease cluster belonging to disease group renal (Genetic Association Database))
MEFV, MVK, NLRP3, TNFRSF1A (familial mediterranean fever; hyper-igd syndrome; disease cluster belonging to disease group immune (Genetic Association Database))
LAPTM4B (colonic neoplasms; esophageal neoplasms; oesophageal neoplasm; rectal neoplasms; disease cluster belonging to disease group cancer (Genetic Association Database))
MMP1 (conventional renal cell carcinoma; A renal cell carcinoma that has_material_basis_in cells that appear very pale or clear when examined under microscope. (Human Disease Ontology, DOID_4467))
AKR1B1 (diabetic glomerulopathy; glomerulopathy, diabetic; kidney failure; disease cluster belonging to disease group unknown (Genetic Association Database))
MLH1, MSH2 (retinal function; disease cluster belonging to disease group unknown (Genetic Association Database))
IL6, TNF (edema; inflammation; pre-eclampsia; proteinuria; disease cluster belonging to disease group reproduction (Genetic Association Database))
CYP1A1, IL1B, IL1RN, TNF (precancerous conditions; stomach neoplasms; disease cluster belonging to disease group cancer (Genetic Association Database))
FABP2 (body mass; diabetes, type 2; insulin; glucose; hba(1c); disease cluster belonging to disease group metabolic (Genetic Association Database))
HP (platelet thrombogenicity; disease cluster belonging to disease group hematological (Genetic Association Database))
PLAT (tissue-type plasminogen activator levels; disease cluster belonging to disease group unknown (Genetic Association Database))
ESR1, VDR (body weight;; The mass or quantity of heaviness of an individual. It is expressed by units of pounds or kilograms. (Experimental Factor Ontology, EFO_0004338))
APOB (familial defective apolipoprotein b; disease cluster belonging to disease group metabolic (Genetic Association Database))
PON1 (coronary artery disease; lipoproteins; fluvastatin, clinical events with; treatment with fluvastatin, response to; disease cluster belonging to disease group cardiovascular (Genetic Association Database))
ABCG2 (brain neoplasms; glioma; neoplasm recurrence, local; disease cluster belonging to disease group cancer (Genetic Association Database))
APOE, BRCA1, BRCA2 (breast neoplasms; lymphoma; mammary neoplasms; disease cluster belonging to disease group cancer (Genetic Association Database))
PRNP (human long-term memory; disease cluster belonging to disease group cancer (Genetic Association Database))
GSTM1, GSTT1 (adenoma, oxyphilic; thyroid neoplasm; thyroid neoplasms; disease cluster belonging to disease group cancer (Genetic Association Database))
MIF, PRF1, PTPN22, VDR (juvenile idiopathic arthritis; A rheumatoid arthritis that involves an autoimmune disease onset in children under 16 which attacks the healthy cells and tissue of located_in joint. (Human Disease Ontology, DOID_676))
TGFB1 (adenomatous polyps; colonic polyps; colorectal neoplasms; hyperplasia; disease cluster belonging to disease group cancer (Genetic Association Database))
HLA-A, HLA-B, HLA-C, HLA-DQA1, HLA-DRB1 (rheumatic diseases; spondylitis, ankylosing; disease cluster belonging to disease group immune (Genetic Association Database))
GSTM1, GSTP1, GSTT1 (breast neoplasms; carcinoma; mammary neoplasms; neoplasm invasiveness; disease cluster belonging to disease group cancer (Genetic Association Database))
FMR1 (essential tremor; cerebral ataxia; multiple-system atropy; parkinsonism; disease cluster belonging to disease group neurological (Genetic Association Database))
MUC1 (gastritis, chronic atrophic; metaplasia, intestinal; disease cluster belonging to disease group other (Genetic Association Database))
MBL2, MMP9 (duodenal ulcer; gastritis; helicobacter infections; disease cluster belonging to disease group infection (Genetic Association Database))
CTLA4, HLA-DRB1 (proteinuria; purpura, schoenlein-henoch; disease cluster belonging to disease group metabolic (Genetic Association Database))
